Set: dorsal spiriform nucleus
Species: Mus musculus (genes given as human orthologs)
Database: Harmonizome dataset Allen Brain Atlas Adult Mouse Brain Tissue Gene Expression Profiles
Set type: tissue
Association: gene-tissue associations by differential expression of gene across tissues
Measurement: gene expression by in situ hybridization

High expression (1063):
MYO1H, TTC36, MS4A8, LRRC46, PDAP1, SLC25A27, SLC25A41, ADRA2C, PAPSS2, IL17D, MGAT4C, SMARCD1, SLC30A8, DNAJA4, SLC39A11, PLCG1, CFAP157, PPP1R11, NPTX2, NECAB3, SLC25A42, RGCC, KIF9, EFHC1, SERP1,
GPBP1, FAM167B, NPR2, CCAR1, PTPDC1, SAXO6, KLHL34, TEKT1, TTC27, UCHL3, CEP112, DCAF13, LMAN1L, KREMEN1, PCNX4, MAU2, EQTN, INSL6, ABCC4, PNP, DBX1, CGA, KRTDAP, SEMA3D, PXYLP1,
COL5A3, RPSA, SERPINF2, PKIB, GID4, DCTN4, POGLUT2, ULK4, DALRD3, NLRC5, MMP12, GPR151, CCL24, TMEM229A, SYK, USP53, HK2, PCGF5, ANKRD23, BBOX1, TAC3, YWHAG, CHRNA3, LBR, MIA,
KLRB1, NR2C2, F2R, NCAPD3, SPP2, IL4I1, OR6N1, CCDC180, FXYD3, MAP10, TTC29, HERPUD1, TTC16, CNMD, CYP21A2, HTR4, ZMYM4, NFKB2, RGMA, ATP6V1F, SUSD2, KCTD8, TMEM67, PLCB2, PDE6C,
GNAT2, PSMB8, BTG4, CCDC187, DRC9, TUBGCP5, TLR9, ST18, VWA3B, FAM217B, SPACA7, PRG2, TCTN2, GPR179, GGCX, RAPGEF6, CFAP141, ADGRF5, MPZL3, PLIN1, CNST, COLEC10, RBIS, FGG, PRKCQ,
LRRC14B, RFC1, FLVCR1, RRAS, ADPRM, WWTR1, SPDEF, CLPP, CCNL1, ANKDD1B, LY6G5B, MARCHF1, CFAP161, CLPSL2, DYNLRB2, LPAR1, TBC1D32, DNAJC9, JRKL, STXBP4, NDUFS4, MED16, PMPCA, SMYD3, PAOX,
ACOX1, POPDC2, LRCH2, ROBO1, WDR27, EME1, PPIL4, TRMU, CA3, PAX3, ICE2, MCTS1, GPR75, DPP4, PLEK, LRCOL1, AGBL3, SMIM5, SFT2D1, STPG4, KLK14, RPL13, DDX41, KLHL22, ELFN1,
RPL26, TMEM179B, DUSP4, PLPP2, CDHR4, AMN1, TDRD1, ZNF277, DVL1, FEM1B, WFIKKN2, C10orf53, MRGPRG, LAT2, SPA17, FAM13C, MBD3, ITM2B, SCRN1, CHCHD4, HGD, CLDN18, AKAP14, POT1, TST,
TMEM176B, IFT43, MAP3K6, GUCY1B1, NFAT5, ZFYVE21, FBXO25, PTCRA, TSNAXIP1, ACSS1, DNAH2, ENKUR, KLK12, LCTL, UGT2A2, OBI1, TBX22, PCDHB5, LSG1, NWD2, HPSE2, ELK4, NUP98, ODAD2, WRN,
PRDX6, C1QTNF9B, MLF1, NPRL3, LRRC3B, MPI, DYNC2I1, NPR1, IQUB, BDH2, AKNA, A3GALT2, SPACA9, AKR7A2, CYB5D2, DNAH12, ZNF23, KRT75, FGFBP1, HARBI1, MRPL41, IFT122, PATZ1, KCNJ11, LOC730159,
GABBR1, DNAJC3, MRPL33, BRF2, GLG1, KIF13A, RASSF1, HSD17B12, SLC6A14, HOATZ, RAB33A, FAM220A, INHBE, DNAI4, DNAI3, MED28, KIAA0232, ANKRD1, CNPY4, ZPLD1, RSPH3, FHAD1, ALPI, DDX59, ZSCAN26,
PRSS45P, DNAH9, TMBIM1, LRATD2, DNTT, ZFTA, FUBP3, HGH1, USP9X, PPM1N, PDIA4, PRSS35, ID3, NADK, SULF1, GOT1L1, ACKR5, TTC4, SMAD5, CBFA2T3, WNT5A, C19orf18, ZP3, KCTD14, INMT,
LRP6, DENND2B, GP1BB, IFT46, TPGS2, PLA2G4F, MRO, RNF38, TTLL9, CDH20, CERS6, STK33, TAOK2, FGFBP3, ZNF496, SLC7A11, CXorf66, CHRNB3, RNF111, TMEM107, ZNF384, BCLAF3, CFAP126, SLC71A1, GLOD4,
ILK, MFSD1, SLC16A3, MAOA, TBC1D25, MMP10, ZNF628, LOC102723903, SSC4D, STAG2, CXCR1, EEF2KMT, PM20D2, ZNF18, MSL3, CFI, CYP2C8, LYST, CIB4, GCC1, IRF7, SUPV3L1, TM4SF1, ZBTB41, MIB2,
CIITA, DUSP22, CLPS, NEK7, GRIP1, SCARF2, RAP1B, PBK, PTBP1, MTG2, OR11H6, OR10Q1, SDC2, DRC11, CARMIL1, SLC10A2, RNF114, SYT15, MYO1E, CATSPER3, MARCHF11, CCNA1, ACOT1, RTCB, RP2,
CAPSL, HNRNPF, PDIA2, IRX2, UGT2B7, CCDC97, CBX7, PRPF3, RSPO3, PLA2G6, TAB1, CSRP2, KATNA1, PPIL6, GJA5, CCDC191, KLF13, MMP8, SAXO4, IL10RB, CFAP410, GABPA, FZD7, TRAPPC14, PIP5K1A,
MAGEE2, FUT7, REG1B, PKIA, DAPP1, CNOT8, HIPK1, MARK2, LAMC3, TOLLIP, TMEM17, CSPP1, TSGA10, STK32B, DNASE1, CLDN22, UBQLNL, PCDHB8, GREM1, DNAJB13, DMAC2L, TMED1, BRME1, PTPRA, GATA5,
FAM117B, MYCBP, IZUMO3, OR9A2, CALHM5, LRRC10, WDFY1, SLC35E3, DCPS, POLQ, SDR42E1, ATP7B, HIF1AN, CFAP43, DCDC1, C1S, CTSC, C5, GSX2, KRTCAP3, CD209, PNLIP, SAMD11, EIF3L, UNC79,
TGM6, KCNH8, CADPS2, OR10W1, FADS2, MREG, TMEM87B, CCL25, FAM221A, DGKZ, CBLN2, SPRY4, SAXO5, GPR55, OR56A4, PDE3A, C22orf23, CCDC13, ARID1B, HEPHL1, CCDC89, AHDC1, NAALADL2, ASB1, FITM1,
ALG3, SFI1, DERL1, CCDC60, AGBL5, DNAJA3, ANO1, CCL17, FLCN, NXN, CASTOR2, CA9, RHBDL1, ZBTB11, RERE, DNAH6, KIDINS220, ZFP41, HIF3A, CARD19, RHPN1, SNAPIN, RHOBTB2, ZMYND10, GNAI3,
OSBPL9, PRPSAP2, IL40, POFUT1, DNAAF3, COL6A6, PDLIM4, TBKBP1, DTX3, TLCD2, LEMD3, HYOU1, HYCC1, FCGR2B, LOC100652824, SERPINB12, CLEC1A, CHST9, SYCP2, AEBP1, RIT1, RWDD4, RIN3, PAQR3, SCUBE1,
TBC1D16, PCDHGB7, C4orf33, OR4Q3, ZNF367, TMEM54, ZAP70, NUDT22, MAP7D3, IFT81, RAMP2, UBL4B, SPEF2, AJUBA, ZNF726, RXFP4, POR, SORBS3, HUWE1, UGT3A1, CES5A, BCAR3, RAG1, DSP, DNAH11,
CDHR5, SLC6A12, DUSP23, RPL30, UBR3, FAM169A, CFAP77, LOC728763, LOC646862, NEDD9, REEP2, ZNF804B, RSPH14, CSDE1, PLAU, MMUT, GPRC5A, RWDD2A, CLPTM1, INTS12, VWF, MALL, LEFTY2, NT5C3A, PITX1,
CPD, ERMAP, SH3BP4, RARRES2, STAG1, SAXO2, TRIM8, PILRA, CWF19L2, DNAJC5B, CFAP221, ZNF780A, CR1L, CERS3, SLC30A10, CPXM1, DAND5, DLEC1, ITGA1, RAB40B, CRLF1, GRIN2D, RBPMS2, PCDHGB2, DNALI1,
SNAP47, IFITM3, CENPM, PDS5A, CHP2, NIM1K, OR4N5, NTSR2, MTUS2, ANXA2, MOSMO, BCL2A1, RIIAD1, SAG, KCTD18, TTLL6, OR1J1, TRPC6, RFX6, LAMA5, CCT2, SSPOP, TSSK4, VEZF1, TRIAP1,
IFT54, PLA1A, RCN3, MYF5, HDGFL2, MUSK, RCN2, SCP2D1, NEK8, MED13, NAGLU, LECT2, FKRP, KIZ, FZD6, SACK1D, VRK1, EDDM3B, EDN1, MEIG1, TCF7L2, NEIL1, RPS6, HOXD8, MYRFL,
CCDC171, DNAJC4, ZNF180, ATG13, RAB38, NR2C2AP, AQP4, WIF1, MBD6, DLGAP5, SEC14L3, C9orf40, TBC1D19, SF3B2, AXIN2, OR4M1, LRP5, HFE, NAT8, IFT52, SPAST, CFAP53, SPEN, UMPS, RLN1,
RTP2, ZBTB4, SLC37A2, PARD3B, WBP1, AK7, AMTN, CTNNA3, HPDL, DYNC2H1, DRC2, TNFRSF25, DYNC2LI1, EBP, TNFSF4, TRABD, KLHL1, AGXT2, SMOC1, AMT, C1QB, PNKP, IFT70B, CCDC121, LRRC52,
WWP2, KRT71, HEATR5B, CHST7, ASCC1, CHIA, RWDD3, DARS2, FBXO47, NDST4, CCL3L3, RAD1, DPP7, UAP1L1, ARHGEF11, LHFPL2, PDCD1LG2, ZNF585A, RSAD2, MSX1, SDCCAG8, RSPO4, SPSB3, OR4C3, ZNF865,
UBXN10, VCF1, KLHL14, MAS1, DNAH5, TNFRSF18, SPATA18, CCND3, C11orf68, RCN1, ADGRD1, PDE3B, HYAL4, STX5, EPB41L1, TMEM266, SLC67A1, MROH6, DUSP13B, WAC, AURKAIP1, IDO1, CLTRN, GUCY2C, ALOXE3,
DISP3, NECAP1, OR10A2, ODAD1, TERB1, COL16A1, DCHS1, TBC1D10C, AGTRAP, MYLIP, KMT2E, SLC25A18, HTR2C, BTN2A2, WNK2, RNASE9, SDC3, LIPK, DDX18, RPP25, VSTM2B, HDAC8, NHLRC2, SIX5, BRD10,
ZKSCAN1, ZBBX, COL11A2, MAD1L1, QPCTL, CYP1A1, ZNF644, CFL2, LGI4, CYP7A1, MORN3, TMOD4, SELP, MTRFR, RPP40, NT5C2, TBX6, PCDHGC4, LRRC58, B9D1, DLX4, COL15A1, MAN2B2, WRAP73, STAT6,
ZNF280D, RBPMS, LOC102288414, TP73, CHST10, ABCG2, DAPK1, TRPM1, COG5, ZYG11A, CYP2C18, NSUN7, PRELP, HEY1, LIN28B, GSAP, STOX2, NARF, JPT2, FFAR3, SIPA1L2, RHBDF1, ZNF608, EBPL, IP6K2,
MDH1B, TNFAIP8, MORN4, CPLANE2, ZNF354A, BANF2, GLRX2, KIF27, CHORDC1, AHCYL2, OMP, WRAP53, TEX44, SPG21, PTX4, DENND4C, PLAC1, BEND7, CHFR, PADI2, TEX11, ERICH6B, NEU4, CMIP, EPOR,
TTLL3, NUBPL, PUDP, METTL27, TVP23B, GZF1, LIN9, ADGRV1, ALDOB, MOB3A, SYF2, KRT17, GABPB1, MYOM3, PPARGC1B, MCUB, USP7, FCGRT, NR1H4, USF1, DRC1, SYT8, RNF151, THEM4, CAPN13,
PSME1, BBS9, FBXW11, CIMIP5, CERS5, FAT3, TIA1, SLC12A4, PRPF19, PLEKHG2, WLS, ASB12, ACTN2, UBAP2, TMEM37, GDPD4, ZFYVE1, CRX, RGL2, KRT40, PCK1, OPRM1, UHMK1, GK2, TCEANC,
CABCOCO1, LRRTM4, ZNF354B, FAM227A, LTAP1, LDB1, SNX9, KLHL9, HPN, ABHD17C, SLC35E4, RASL10A, SLC25A34, STX3, UTP18, CD82, VSIG2, CTNNBIP1, UGT2A1, VPS45, TNFRSF14, VAV2, PTCHD3, GORAB, LPXN,
GNA13, TMEM108, GPS1, EVX1, PIK3R6, TEKT3, CNRIP1, PCDHGB6, SPINK8, KCNJ9, DNM1, SERPINH1, TDRD6, CCDC93, PRXL2A, C2CD5, KRT18, ZMYM3, BYSL, SLU7, APOE, TDO2, ARID4B, RPP25L, SLC10A5,
HMGN1, NME7, CTDSP1, PUS10, DTL, AGO3, CACNA2D4, FDXR, AIG1, PLA2G2E, OR1S1, GIMAP6, MESP1, SYNJ2BP, PKD1L1, MED26, USF2, SHPK, VWA3A, ARL4A, IQCF1, SRD5A3, TCOF1, ZNF474, DAP,
MEX3D, RACK1, FCSK, C9orf43, MMP28, LETM2, H1-3, ZNF512B, LOXL4, TMC7, ZBTB25, POU5F1, CCNK, USH2A, CFAP54, FADS1, CYGB, MCCC1, CCR8, PARVB, RPS14, ERG, SSBP1, PPP1R3B, RFX4,
CHID1, PLOD1, CBR4, BBX, GATAD1, NBAS, WFDC1, SPOCK3, CRYBG3, NDUFA1, LIMD1, PGRMC2, PCDHGA10, UBXN1, UBE2B, DDO, SPMAP2L, OSR1, VRK2, SENP2, CLK1, IL5RA, XRRA1, MTX2, TREML2,
DACT1, NLGN3, CFDP1, TNFRSF10A, RPL27, FARP1, UBE2O, ZDHHC18, TXNIP, NKTR, SRARP, MBD4, SUMO2, CPSF1, CLEC12A, MORN5, BMPR1A, ID1, MTCH1, ZNF25, CEP126, THAP11, NUP85, GATA2, PAX6,
HNRNPK, BTBD16, CFAP57, MS4A7, ATAT1, TXN2, SS18, ZNF790, ALDH4A1, MR1, PTPN14, DENND6A, KRTAP13-2

Low expression (535):
CXCL16, RUSC1, CTH, NAA60, SEPTIN1, HTRA1, CTF1, ANKRD49, SLC17A5, TXLNA, NSUN5, SRMS, ABCF1, PROCR, ZKSCAN8, GTF2H2, SLC16A8, THBD, LARP7, PRKCI, PPM1J, P4HA2, CCDC14, CDCP2, LCMT1,
CD302, QTMAN, FAR2, ATG10, TLE6, RAB7B, LSM2, CNDP2, TRAPPC1, NOAZFP, GLIS1, COL9A1, RIPK2, AP4B1, NASP, NPHP4, EXOSC6, DUOXA1, SLC16A6, FAT1, ENTR1, ZFAT, VCPIP1, ZRANB3, GSTM5,
CHPF, GPT, GRM1, CRISPLD2, TEX22, MSRB2, RARRES1, NIPBL, BBLN, FBXL9P, DMRT1, PROSER1, PPL, RNPEPL1, SDF2L1, TSPEAR, MED23, ABCC1, MSLN, EZR, TXN, TMEM140, SLITRK5, FAM149B1, APBB2,
POLR3A, SIRT3, SCN11A, SERTAD1, CCKAR, CAVIN2, DPF2, ZDHHC13, NFU1, INTS7, RAB29, MRPS18B, LRFN4, NRAS, SLC34A2, ZNF580, PIPOX, CEP162, MRPS12, NLRP10, PYROXD1, ST6GALNAC6, FKBP8, ARFIP1, CD79B,
TNN, GALK1, TIMD4, PDE11A, COX11, BID, RANBP3, XPA, BRIX1, TENM4, SLC10A7, NUDT21, GAB2, CLIP4, PHTF1, TMC2, SIRT5, SLC16A14, ZNF613, PROZ, KRT23, CPAP, SCN4A, IQCC, AMELY,
GNMT, ERCC4, CCKBR, SPDL1, PRRG4, SYNRG, IL7, ABCA6, KCNH5, VPS4A, SH3BP5, THG1L, BCKDK, SAMD4B, PRELID3A, KCNH3, PCDHAC2, UNC119B, PRR14L, COL4A2, ACTB, RAB5IF, NFYB, IAPP, EVA1C,
TRIM54, NIBAN1, KPLCE, GTF2F2, TRAPPC2L, HAS3, TSGA10IP, TCAF2, KRTCAP2, PDGFB, CYP4F8, ZNHIT1, MELK, GSDMA, WDR70, OAZ2, UBE2F, ZNF750, ITGB3, METRNL, XDH, KGD4, ITGAD, SSTR3, LRRC26,
APOM, TBX15, TRMT61A, ACADS, DLX1, HCN1, ARHGAP25, CDC42EP1, UBA7, HELQ, TLR8, RAP2C, CAND1, MET, SOX21, C5orf47, RHCG, BRD3, KASH5, UBE2G2, AMZ1, SPC24, ETV3, CBY3, ST6GALNAC4,
RBCK1, LIAS, TUT7, C21orf91, TXNL4A, S100A5, ARHGEF9, ZFP82, NUAK1, ZIK1, WDR11, ADH7, SGCD, SYCN, RPH3A, ANKRD35, MAGEA11, CFAP298, HSPA14, IGF2BP3, BRPF3, PPP1R7, CSNK2B, YIPF6, KMT5C,
THTPA, TRMT5, ERBB2, ETAA1, CDYL, DACH1, CDV3, ADAM19, POLD4, SNRPB2, NAPA, OXTR, GPX6, WARS2, KAT14, PNPT1, F9, HNF1A, PCMTD1, USP48, CREM, P2RX3, FGFR1OP2, TIPIN, JARID2,
SERINC3, SAA1, GRAMD1B, CAMSAP3, NAB2, WDR73, GLRA4, CEP290, DEPP1, TSSC4, NVL, MUC13, IFT74, ERICH6, IGSF23, PRR3, NMRK1, TNF, TTC23, AOC3, CRHR2, BMAL2, KIF2C, ZNF143, C3orf38,
LMO2, PPP1R9B, PDE12, EEF1AKMT1, UGT2B10, NT5C1B, GDNF, FBF1, BNIP1, OTULINL, IL18BP, PEX11A, C1orf116, MAP3K13, SLC11A2, EFNA3, TMEM147, ACADVL, ZC3HC1, BCORL1, DDX27, RASSF7, PAICS, MAPKAP1, DPH7,
GET3, BAX, ERBB3, FGFRL1, FGF9, IFIT2, RPP14, LAMB3, NOG, SLAMF7, CYFIP2, CALN1, PTPN22, CENPI, ANKRD16, ADAM2, OR51D1, CRACR2A, GYPC, TCTA, NFATC4, WNT10B, GEN1, NTRK3, SBSN,
TAS2R1, C1QTNF12, PCDHA12, OS9, TAF1D, HAPSTR1, IDE, DVL2, MDC1, STC1, TRIB2, PRPH, KIT, ABCA8, SNRNP27, FAM162A, STN1, CHRND, EVC2, SLC26A8, EXOC3L4, CD226, ZFP42, XRCC6, CA1,
ANKS6, ELK1, S1PR4, MED31, P2RX4, PCDHB2, CCDC70, CBX3, CENPN, SIL1, PEX5, ZNF691, HADHA, DCTD, ZCCHC4, PLET1, NFIL3, DEXI, C1orf146, ZNF362, NEK2, MSGN1, FCMR, TFAP2A, ZNF148,
MICAL2, PCDHB11, LOX, CDC34, RNF139, DIABLO, MYO1G, METTL6, SHISAL2B, SLC19A2, MYOM2, MRPS35, LSM4, PRSS16, KCNQ4, DET1, LRRIQ4, ZIC4, IL20RB, SLC45A3, EEFSEC, GPR143, DNAAF2, SURF2, PHACTR1,
SAMD15, ITPRIPL1, AKT2, HHIPL1, TAS2R46, LGALS2, ETV6, ILRUN, TRAF4, ACR, SLC38A7, MYH4, GOLT1A, ANGPTL2, NAA10, F2, SHROOM2, PCF11, MTF1, PHLDA2, POLR2B, PRRG2, ARC, SKIDA1, CHRNA1,
PDE10A, CIB3, APBA2, PCDHB12, UBE2Q1, TAS2R14, ACAP3, MPG, TCEAL9, OTOL1, APLF, TLN2, ANTXRL, SLC25A30, S100A9, NFASC, COQ5, PTGES3, CNTD1, BOP1, OSBPL6, ODF2L, CIMAP2, NOP10, LDB2,
PARP3, SARM1, HPGDS, CTNND2, TMEM101, PPP2R2A, EIF4ENIF1, SLC2A10, SHB, SPTLC1, TBXAS1, GALNT11, GPATCH1, TMT1A, ASPDH, TOP2A, CRY2, GSTO1, TEX47, TIMM50, TMEM135, PTPN20, SOST, ATG9A, ANKMY2,
PPP2R5B, JAK2, ELOC, PCDHB14, GPATCH2L, SLC14A2, ARHGEF2, GRM8, CSRNP1, CRABP2, MYO1C, RNF185, NUBP1, GBA1, NLRC3, DOK5, NRTN, PSMB2, ERAL1, POLR3GL, B3GNT8, PAN3, GADD45B, TRAT1, PPP2CA,
JMJD4, PSEN2, IGF1, RND3, CHD1, NANOS2, RNF40, PPARG, CD8B, NTMT1, SERINC4, CAMK1D, RSRC1, RNF133, PIP5K1C, YAP1, MDFIC, VPS37A, TBL3, ENY2, ATG2A, C1QBP, ZNF654, TREML1, LAMA3,
DCAF10, IGF2BP1, PDLIM2, PTGIR, GABRP, HOXC11, ABT1, PRKCZ, ATP6V1G3, TMEM128
